Organism: Homo sapiens
Source: Enrichr library Rare Diseases GeneRIF ARCHS4 Predictions
Set type: genes associated with a disease
Resource: https://www.ncbi.nlm.nih.gov/gene/about-generif

Genes (200):
IRF9, SPSB1, TRAF1, CDH17, ENTPD8, ADAMDEC1, MAPK13, PILRA, SCPEP1, KLF5, NFKB1, RNF19B, FCGRT, MYH14, IRF1, APOL3, IL27, TOM1, DHX58, TNF, RBM47, S100A11, ARAP1, IL13RA1, FOSL2,
VILL, NIPAL4, IL10RA, NHERF4, NINJ1, CTSZ, HELZ2, MVP, B3GNT3, BICDL2, APOL6, GBP2, TAP1, TMBIM1, RELB, SLAMF1, LITAF, PIK3R5, CTSS, IL10, CD274, MUC13, OAS1, GRN, CHMP4B,
DHRS9, LGALS9, CASP5, FXYD3, TJP3, LILRB4, PIM3, TLR2, ISG20, ELF4, SLAMF7, RAB20, TNIP1, PLAUR, COXFA4L3, ST6GALNAC1, EPSTI1, ACSL5, IL15RA, TICAM1, CLDN7, CCL15-CCL14, MAN2B1, GPR132, BCL3,
CDX2, ZNFX1, STX11, IER3, ANPEP, OGFR, PRR15L, CD4, IGHA2, MGAT1, CTSH, SQOR, CXCL16, PRKCD, CEBPB, TEP1, CREG1, MISP, RIPK1, CTDSP1, BATF2, NBL1, EMILIN2, AQP3, MSC,
IFI35, CLRN3, PFKFB3, PIK3AP1, TNFRSF14, CD68, CLCA1, STAT6, METRNL, GAK, IL1RN, MX2, PHGR1, C1QA, AGR3, UNC93B1, CLDN23, CCRL2, LILRB2, OASL, HLA-E, FLVCR2, MMP19, SECTM1, PARP12,
MYO1D, DTX3L, PRR15, LAP3, GPR84, NFKB2, TCIRG1, ACOD1, ARHGAP27, TSPAN1, VASP, CMPK2, PARP14, TNFSF10, IFNGR2, ADORA2A, SLC43A2, TMEM54, TSPAN8, ELF3, HCK, LIMK2, GBP1, LAMP1, C1QC,
TRIM25, HLA-DRB1, VDR, SDCBP2, SOCS3, GPA33, ANXA11, OAS2, EHD1, ICAM1, MOB3C, PML, FCGBP, EPS8L3, CCR5, SLC44A4, ZC3H12A, EFHD2, PRSS8, AMPD3, APOBR, FAM3D, TMEM127, CDX1, SUSD6,
SBNO2, AOC1, HLA-A, CDC42EP5, TNFRSF1B, PTGS2, EHD4, SIGLEC1, SOCS1, MAPKAPK2, SRC, CTSD, PARP10, LRP10, FUT3, ST14, KRT20, KCNQ1, IFIT3, CHP2, SLC15A3, CD40, TYMP, TNFAIP2, RPS6KA1

Gene list: Nasal polyposis familial
